microRNA set: NONHSAG039038
Species: Homo sapiens
Database: miEAA, NPInter precursor

microRNAs (1):
hsa-mir-196a-2
